tenofovir pharmacokinetics pathway
Homo sapiens, Rat Genome Database Pathway Ontology annotations

The pathway of processing - absorption, distribution, metabolism or elimination of tenofovir - a nucleotide analogue reverse transcriptase inhibitor. Genetic variations can result in changes in the availability of the drug.

Identifier: PW:0001772
Parent terms: is a tenofovir drug pathway
Evidence codes: EXP inferred from experiment

Genes annotated directly: EXP from SMPDB (4):
NME1, NME2, AK1, AK2
